Pyemia
Homo sapiens, DisGeNET, all sources

UMLS: C0034189
Class: Pathologic Function

Score 0.3 or more (24):
ADM, ADORA2A, ADORA2B, ANGPT1, CASP3, CSF3, HMGB1, IFNA2, IFNG, CXCR2, IL10, LBP, LTA, MIF, MMP9, NOS2, NOS3, MAPK1, MAPK3, PROC, TGFB1, TGFBI, TLR4, TNF
